# EGF-induced sleep variant

Organism: Caenorhabditis elegans
Source: WormBase phenotype annotations

Animals do not respond with sleeping behavior induced through the EGF pathway. The EGF-induced sleep pathway is thought to represent a distinct molecular pathway from developmentally linked sleep. The EGF-induced sleep state occurs in two contexts: by overexpressing the EGF ortholog (LIN-3C), or by EGF signaling after stress (such as temperature elevation) in wildtype animals.

Genes whose perturbation gives this phenotype (3):
- ceh-17 (Homeobox protein ceh-17): (allele) WBPaper00057148
- kin-29 (Serine/threonine-protein kinase kin-29): (allele) WBPaper00059622
- unc-108 (Ras-related protein Rab-2): (allele) WBPaper00056648

Identifier: WBPhenotype:0002432
Parent terms: is a quiescence variant
